microRNA set: peripheral nervous system neuron development
Species: Homo sapiens
Database: miEAA, miRPathDB GO Biological process mature

microRNAs (1):
- hsa-miR-1179
